Organism: Mus musculus
Source: Alliance of Genome Resources curated wild-type expression
Aspect: anatomical structure

Genes expressed here (13):
- Aldh1a2 (aldehyde dehydrogenase family 1, subfamily A2): (TS21, RNA in situ)
- Bmp7 (bone morphogenetic protein 7): (TS20, knock-in reporter) PMID:19159697; (TS21, knock-in reporter) PMID:19159697; 1 more
- Dpyd (dihydropyrimidine dehydrogenase): (TS23, RNA in situ) PMID:21267068
- Ebf3 (early B cell factor 3): (TS21, RNA in situ)
- Efnb2 (ephrin B2): (TS22, RNA in situ) PMID:41398470; (TS25, immunohistochemistry) PMID:41398470
- Elk3 (ETS transcription factor ELK3): (TS21, RNA in situ)
- Ets1 (Ets proto-oncogene 1, transcription factor): (TS21, RNA in situ)
- Etv4 (ets variant 4): (TS20, RNA in situ)
- Foxa1 (forkhead box A1): (TS21, RNA in situ)
- Hoxb13 (homeobox B13): (TS23, RNA in situ)
- Leat1 (lncRNA Efnb2 associated transcript 1): (TS24, RNA in situ) PMID:41398470
- Pdgfra (platelet derived growth factor receptor, alpha polypeptide): (TS19, immunohistochemistry) PMID:30323271; (TS22, immunohistochemistry) PMID:30323271; 2 more
- Trp63 (transformation related protein 63): (TS19, immunohistochemistry) PMID:36680528

Structure: urorectal septum
The urorectal septum (urs) (TS:19-TS:27) is the mesenchyme located between the hindgut (dorsal) and urogenital sinus (ventral) (TS:19-21) and later the colon/rectum and bladder/urethra. Derived from mesoderm.
Identifier: EMAPA:17212
Parent terms: part of urinary system
